inhibition of cysteine-type endopeptidase activity involved in apoptotic process (GO:1990001)
Mus musculus, miEAA, GO Annotations indirect mature

microRNAs (21):
- mmu-miR-181a-5p
- mmu-miR-468-3p
- mmu-miR-881-3p
- mmu-miR-297b-5p
- mmu-miR-3473d
- mmu-miR-467f
- mmu-miR-297c-5p
- mmu-miR-384-3p
- mmu-miR-466i-3p
- mmu-miR-362-3p
- mmu-miR-362-5p
- mmu-miR-451a
- mmu-miR-343
- mmu-miR-297a-5p
- mmu-miR-674-5p
- mmu-miR-329-3p
- mmu-miR-3072-3p
- mmu-miR-7b-5p
- mmu-miR-679-5p
- mmu-miR-466f-3p
- mmu-miR-712-5p
